# Etv1 (ets variant 1)

Organism: Mus musculus
Source: DoRothEA
Confidence scale: A (highest, curated) to E (lowest, predicted from motifs or co-expression)

Confidence C, positive mode of regulation (29):
Wdr37, Cdk18, Nav1, Limch1, Rap1gap, Cggbp1, Utrn, Sec14l1, Fmr1, Jmjd6, Mzf1, Tcf4, Nfia, Dusp6, Cttn, Tank, Birc6, Matn2, Ercc1, Nsmce1, Adamtsl3, Kdm5a, Isg20l2, Kcnn3, Iqgap2,
Ankrd44, Tnik, Pde9a, Coq8a
